Gene list: collagen disease
Species: Homo sapiens
Database: Harmonizome dataset DISEASES Text-mining Gene-Disease Association Evidence Scores
Set type: disease
Association: gene-disease associations from automated text-mining of biomedical literature
Measurement: association by text-mining

Genes (659):
COL3A1 COL5A1 TNXB TNXA COL1A2 CENPB COL5A2 SNRNP70 TOP1 CCN2 B4GALT7 FBN1 TGFB1 PLOD1 COL1A1 CRP ZNF469 CYCS GIT2 HSPG2 FBLL1 EDN1 CENPS CD4 FN1
ACE SLC39A13 VWF IL6 CENPC DCN TRIM21 EDNRA MMP1 ICAM1 SELE PRDM5 CCL2 UBTF IRF5 STAT4 IL2RA TSKU SFTPD HNRNPC SMAD3 SNRPA HNRNPDL COL5A3 FKBP14
ARHGEF1 TNF B3GALT6 CD79A RO60 HLA-DRB1 CHST14 BANK1 CCL18 TIMP1 PLOD3 AIF1 MUC1 RPP25 IL4 TNC CD19 CD34 RNASEH2A VCAM1 TGFBR1 SMAD2 HLA-DQB3 PLOD2 PPBP
FAM167A MPO THBD IL1B IL2 IL13 HLA-DPB1 FOSL2 IL1A XYLT1 BGN RPP38 HLA-C WDR11 BLK ADAMTS2 PTPN22 RPP30 PRTN3 LOX TRAV38-2DV8 PDZK1IP1 TGFB2 RPL7 HLA-DRB4
ALPG ALPP ALPL TNFSF13B IFI16 TNFRSF1B HLA-A TGFBR2 ATP12A ATP4A SP100 FOXP3 ADAMTS4 HLA-DQB1 PLD4 CD226 SULT2A1 IL13RA1 ALB HNRNPA2B1 TMEM11 XYLT2 IL17A APOH CD247
PXK CXCL10 SELL MMP12 TNIP1 CD40LG MMP3 PF4 COIL CCL13 COMP ANXA5 COL2A1 HACL2 CAV1 ADAMTS13 TNR COL18A1 ASNSD1 OSGEPL1 MFSD6 NEMP2 AKAP19 WDR75 ANKAR
PYHIN1 TSPAN4 PSORS1C1 MLN MMP14 CXCL8 C4A ZNRD2 PSD3 TNFAIP3 CDIP1 HBA2 CD68 CTLA4 CD163 CXCR3 ANXA11 HLA-DQA1 DSG1 DIRC1 SSRP1 TNFSF4 TGFB3 MFAP5 HLA-DRB5
IL10 HP TIMP2 HPR SELP F8 REN RPP40 FGF2 PDGFB PIK3C2A PLAT F13A1 IL33 CD40 SAMD3 CENPE PTGIR LAX1 SOD2 POMC H2AC20 H2AC19 H2AC18 IL23R
CDHR5 CD163L1 CARD16 TPPP2 CENPQ MMP9 HARS1 IFNG F3 SMUG1 DSG3 SMAD7 CD69 SERPINC1 GIT1 PROM1 NFKB1 VEGFA PDE5A SARDH CENPT NOS3 PLG FAM20B CD80
ZBTB2 RHOB ACAD8 IFNA1 CENPF ELOVL2 H3-5 GTF2F1 DSEL CCR6 THBS1 HBA1 MX1 CCL7 SIK1 CD276 PTPRC CDH5 JUN CTXN2 CYP21A2 TLR4 F2 HNRNPL CDK5R1
WNT10B MMP2 KLHL12 CD22 VCL STXBP6 NLRP1 TLR3 COL4A3 CP PPIB KLRB1 CALU NAB1 ACTA2 GLB1 HAPLN3 IFI44 CCR2 CXCL12 PCNA PRL ORMDL1 SKOR1 INPP1
HIBCH KIAA0319L PITX1 DOK5 VCAN MACROH2A1 ITGA2 TBX21 FLNA FTH1 SRPRA PTBP1 MIF LMNB2 CALCA ELN CD109 HSPD1 ERAS KPTN TRAC SPP1 MNDA TAC1 HDAC7
CCL3 ADM TNFRSF13C FTL SERPINE1 FMOD SRC SELPLG LSS ESAM CFP HNRNPA1 ACADSB AP2S1 TREX1 NCAM1 GOLGA4 RBM38 PYY NPS UTS2 CTSG SPAG7 CYTH2 PCOLCE
FCGR2A CHRNA9 IL13RA2 GULP1 ROGDI TFRC S100A8 PLAU FKBP10 TOP3A TIAL1 MAGI2 SOX5 ANGPTL3 TLR7 MYBL2 S100A9 ADAMTS14 LYZ KLHL7 AUH IRAK1 ADAMTS20 B3GAT1 MSRB1
KNG1 HES4 FBF1 CCR5 SAA1 RPL10 SERPINH1 SERPINF2 CTSC HYAL1 GSTA3 ADAP2 GSTA2 DDX19B GSTA4 AKT1 KLK1 SSB HNRNPD GSTA1 HSPA8 ARPC2 BMPR2 DACT2 TSPO
CCL5 RHCE HMGB2 CD1C IL1RN GRB10 KLK12 PIP4K2C SEPTIN2 NOS2 CD70 C3 CENPA ITGAM BMP1 CSNK2A1 SMAD4 BGLAP NDUFS3 MBTPS1 PISD SPAM1 KCNB1 YBX1 RPL14
CD72 LBR PDGFRB FLT1 VIP CD58 IL21R DCAF7 IGFBP5 H2AC7 H2AC14 DACT1 H2AZ2 H2AB2 GPR4 H2AB1 MACROH2A2 MKNK2 H2AC12 H2AJ CNR1 IL7R H2AC17 PDGFRA LUM
IRF7 FHOD1 FBN2 H2AC4 H2AC8 LCP1 HDAC3 SPARC H2AC11 EGR1 KDM3A TPM1 PPARG WNT9A EXO1 VCP PGF TF OSM CHML BPI SUV39H2 TNPO3 HRH2 HSPA14
AIM2 GDF15 WNT2 ZKSCAN7 COL8A2 RXRA LAIR1 EDN2 F2R MC1R SDC4 SPAG9 IAPP SOD1 WNT3A CTSK EDN3 IKBKG TNFRSF21 LCK DYNLT1 MATK IDO1 BCS1L CLIP1
PITX2 GCNA HNRNPA3 CENPH CXCL9 IGFBP3 KCNA5 ERV3-1 TNFRSF6B CDA TNFRSF18 KTN1 TICAM1 ARNT GPR176 RCN1 DLAT HLA-DQA2 INCENP TIMM13 IL17C XRCC4 CD93 EXOC2 S100A7
CCL23 PLS1 CACNA2D4 ANGPT2 JAZF1 HAX1 OASL SLC38A1 HLA-DPA1 CXCL5 IL9 MPIG6B CXCR2 NANP JAM3 ARFGEF2 ATR FKBP9 FKBP7 MET NPY NGF PHRF1 LAG3 MSN
RUVBL1 RHD ALAS2 ARHGEF19 LHX1 CST1 OAS2 FKBP3 FST SLC24A5 ADGRE1 GPR162 NUCB2 SRR HSPB7 COL11A1 CTSV ADAMTS10 ATP7A HMGCS2 SETD1A DNAJB1 IFNGR1 GALNS ACVRL1
FOXO1 ADD3 CHD1 WRNIP1 CEP104 DYRK1B SLC39A6 SLC25A16 ADGRG1 VASP MNX1 PTBP2 CD83 ADAMTS5 TDO2 LATS1 CLEC4C PSIP1 NELL1 ATF6 B4GALT1 MSH5 TCF12 LPP PHGDH
SLC22A6 B4GALT6 RETNLB TRIM47 SRGN ACR ATF4 MPI PON1 ANKH HSD17B10 VDAC1 IL6R SUOX MMP13 CCR1 H2BC26 APP H2BC18 RAD21 H2BC1 H2BC9 H2BC5 MSTN CLEC2A
KIF21A CABIN1 FGF9 XBP1 H2BC7 H2BC4 KCNQ3 FBLIM1 OGDH TRPS1 ABCC6 AMPD1 ATP6V0A2 HYLS1 SNRPD1 KRT15 AZU1 OR10A4 NHLRC1 ETV3 FLI1 CA9 DUT RAG2 KRT9
COL11A2P1 COL11A2 ACP3 COL6A2 GAPDH CTSL SP1 DSE MYEF2 CRH DEK MVK THBS2 ADAMTS1 IGHV3-30 PPT1 F5 CFB IFT122 CDIPT PMM2 LMNB1 TTR DHX9 SLC12A1
CSN3 COLQ NOTCH1 IFNAR1 DECR1 FKBP6 TGS1 NDN TIE1
